# presynaptic cytosol

Organism: Homo sapiens
Source: miEAA, miRPathDB GO Cellular component mature

microRNAs (1):
- hsa-miR-1-3p
